cellular respiration
Xenopus tropicalis, Gene Ontology annotations

The enzymatic release of energy from inorganic and organic compounds (especially carbohydrates and fats) which either requires oxygen (aerobic respiration) or does not (anaerobic respiration).

Identifier: GO:0045333
Synonyms: oxidative metabolic process; oxidative metabolism
Parent terms: is a energy derivation by oxidation of organic compounds
Child terms with annotated genes: aerobic respiration (111); respiratory electron transport chain (57)
Aspect: biological process
Evidence codes: IEA electronic annotation

Genes annotated directly (3):
- coq10a (coenzyme Q10A): acts upstream of or within, IEA
- dld (dihydrolipoamide dehydrogenase): acts upstream of or within, IEA
- coq10b (coenzyme Q10B): acts upstream of or within, IEA

Further genes annotated to more specific terms (114):
aco2, aldoa, aldob, aldoc, atp5f1b, atp5me, atp5mf, atp5po, bloc1s1, bpgm, COX1, cox4i1, cox4i2, cox5a, cox5b, cox5b.2, cox6a1, cox6a2, cox6c, cox6cl, cox7a1, cox7a2, cox7a2l, cox7b, cox7c,
cs, cyc1, cycs, dlat, dlst, eno1, eno3, eno4, fh, gapdh, gck, gpi, hk1, hk3, hkdc1, hkdc1l, idh1, idh2, idh3a, idh3b, idh3g, LOC100127750, LOC100492955, LOC100493823, mdh1,
mdh1b, mdh2, me1, mt-co1, mt-co2, mt-co3, mt-cyb, mt-nd1, mt-nd2, mt-nd4, mt-nd4l, mt-nd5, mtfr1, mtfr1l, mtfr2, mtnap1, ndufa10, ndufa11, ndufa5, ndufa7, ndufa8, ndufaf1, ndufb6, ndufb8, ndufb9,
ndufc2, ndufs1, ndufs2, ndufs4, ndufs6, ndufs7, ndufs8, ndufv1, ndufv2, ndufv3, ogdh, ogdhl, pdha1, pdhb, pdhx, pfkm, pfkp, pgam1, pgam2, pgk1, pklr, pkm, pm20d1, sdha, sdhaf2,
sdhb, sdhc, sdhd, sucla2, suclg1, suclg2, tpi1, uqcr10, uqcr11, uqcrb, uqcrfs1, uqcrh, uqcrq, XB5730115
